Organism: Homo sapiens
Source: Enrichr library Orphanet Augmented 2021
Set type: genes associated with a disease
Resource: http://www.orphadata.org/

Genes (101):
ACAP1, ACRBP, AHSP, ALAS2, ARHGAP15, ARHGAP25, ARHGAP9, BIN2, BTK, C11orf21, C16orf54, CASS4, CD226, CD244, CD37, CD3D, CD40LG, CD48, CD52, CD53, CD69, CD96, CLEC1B, CR1, CTSW,
CXCR2P1, CXorf65, DOCK8, DOK2, DPEP2, EPB42, FERMT3, GAB3, GATA1, GBP5, GFI1B, GMFG, GNLY, GP5, GP9, GPR174, GRAP2, GVINP1, GYPB, HEMGN, IKZF1, IL16, IL18RAP, IL2RG, IRAG2,
KLHL6, KLRB1, KLRF1, LCP2, LY6G6F, LYL1, MS4A1, NCKAP1L, NCR3, NKG7, NLRC3, P2RX1, P2RY10, PADI4, PATL2, PF4, PIK3CG, PPBP, PRF1, PTPN22, PTPN7, PTPRC, PYHIN1, RCSD1, RGS18,
RHD, RHOH, S1PR4, SAMSN1, SELL, SH2D1A, SLA2, SLAMF6, SLFN14, SNX20, SPN, SPTA1, STAP1, TBX21, TESPA1, TRAF3IP3, TRAT1, TRBC1, TRDC, TREML1, TREML2, TSPAN32, TUBB1, TXK, UBASH3A,
VNN2

Set: Autosomal dominant thrombocytopenia with platelet secretion defect ORPHA:466806
